# Trehalose 6-phosphate (HMDB01124)

Organism: Homo sapiens
Source: Enrichr library HMDB Metabolites
Set type: enzymes and proteins linked to a metabolite
Resource: http://www.hmdb.ca/downloads

Genes (101):
- NAGE
- AGAB
- PTSG
- LICB
- OTSB
- FRUB
- PTS37C
- MTLA
- ULAB
- PTS1BCA
- PTS23B
- FRWD
- PTS2CB
- PTS2A
- PTS16ABC
- CELC
- PTS36B
- BGLF
- PTSN
- OTSA
- SRLE
- CMTA
- PTIB
- PTS18CBA
- AGAV
- EF0081
- PTS25B
- PTSA
- EF0080
- PTS33BCA
- MURP
- PTS10A
- SRLB
- FRWB
- PTS11A
- FRYA
- PTS24BCA
- MTLF
- PTS15B
- PTS34B
- PTS32A
- PTS36A
- PTS19A
- PTS15A
- TREB
- QRSL1 (glutaminyl-tRNA amidotransferase subunit QRSL1)
- FRUA
- PTS30BCA
- PTS20B
- TREC
- PTS35A
- MNGA
- PTS23A
- CHBB
- MALX
- PTHA
- GLVC
- YADI
- TAGT
- FRVA
- PTS19B
- PTS31BC
- ULAC
- PTS28ABC
- CMTB
- CHBA
- SGAB
- PTS22CBA
- MALH
- PTS11BC
- PTS37A
- SGCB (sarcoglycan beta)
- YPDH
- MANL
- HRSA
- PTS27BCA
- PTS38BC
- PTS35B
- PTS4ABC
- PTS12BCA
- PTS37BC
- PTS5ABC
- GLVB
- PTS21A
- GATB (glutamyl-tRNA amidotransferase subunit B)
- CRR
- PTS20A
- PTS17A
- YPDD
- PTS38A
- PTS32BC
- PTS (6-pyruvoyltetrahydropterin synthase)
- FRYB
- PTS31A
- SGCA (sarcoglycan alpha)
- TREH (trehalase)
- ANLN (anillin, actin binding protein)
- FRVB
- PTS9AB
- ASCF
- MANX
